Organism: Rattus norvegicus
Source: miEAA, miRWalk GO mature

microRNAs (1):
- rno-miR-124-3p

microRNA set: GO0005605 basal lamina
